Organism: Xenopus laevis
Source: Xenbase phenotype annotations

Genes whose perturbation gives this phenotype (2):
- sh3bgr.L (SH3 domain binding glutamate-rich protein L homeolog): morpholino injection PMID:26116879; mRNA injection PMID:26116879
- sh3bgr.S (SH3 domain binding glutamate-rich protein S homeolog): morpholino injection PMID:26116879; mRNA injection PMID:26116879

Phenotype: abnormal development of sarcomere
An abnormal development of the sarcomere.
Identifier: XPO:0132528
